Organism: Homo sapiens
Source: Rat Genome Database disease ontology annotations
Evidence codes: IAGP association of genotype and phenotype

Genes annotated directly (1):
- RPS27 (ribosomal protein S27): IAGP from ClinVar; IAGP from OMIM; IAGP from ClinVar PMID:25741868; 1 more

Disease: Diamond-Blackfan anemia 17
A Diamond-Blackfan anemia that has material basis in heterozygous mutation in the RPS27 gene on chromosome 1q21.3.
Identifier: DOID:0111880
Synonyms: DBA17; RPS27-RELATED CONDITION; RPS27-related Diamond-Blackfan anemia
Parent terms: is a autosomal dominant disease; is a Diamond-Blackfan anemia
